# positive regulation of leukotriene production involved in inflammatory response (GO:0035491)

Organism: Homo sapiens
Source: miEAA, GO Annotations indirect mature

microRNAs (21):
hsa-miR-10a-5p, hsa-miR-124-3p, hsa-miR-138-5p, hsa-miR-143-3p, hsa-miR-145-5p, hsa-miR-148a-3p, hsa-miR-192-5p, hsa-miR-204-5p, hsa-miR-224-5p, hsa-miR-301a-3p, hsa-miR-30a-5p, hsa-miR-30b-5p, hsa-miR-30c-5p, hsa-miR-30d-5p, hsa-miR-30e-5p, hsa-miR-3145-5p, hsa-miR-3977, hsa-miR-486-5p, hsa-miR-519d-5p, hsa-miR-6882-5p, hsa-miR-99a-5p
